# K48-linked deubiquitinase activity

Organism: Mus musculus
Source: Gene Ontology annotations
Aspect: molecular function
Evidence codes: IBA biological aspect of ancestor; IDA direct assay; IEA electronic annotation; ISO sequence orthology; ISS sequence or structural similarity

Hydrolysis of a ubiquitin unit from a ubiquitinated protein linked via the Lys48 residue of ubiquitin.

Genes annotated directly (15):
- Atxn3 (ataxin 3): enables, ISS; IEA; ISO
- Cep63 (centrosomal protein 63): enables, ISS
- Cyld (CYLD lysine 63 deubiquitinase): enables, IDA PMID:16501569
- Desi2 (desumoylating isopeptidase 2): enables, ISS; IEA; ISO
- Mindy1 (MINDY lysine 48 deubiquitinase 1): enables, IEA; IBA; ISO
- Mindy2 (MINDY lysine 48 deubiquitinase 2): enables, IEA; IBA; ISO
- Mindy3 (MINDY lysine 48 deubiquitinase 3): enables, IEA; IBA; ISO
- Mindy4 (MINDY lysine 48 deubiquitinase 4): enables, IEA; IBA
- Otud5 (OTU domain containing 5): enables, ISS; IEA; ISO; ISO PMID:22245969
- Usp13 (ubiquitin specific peptidase 13 (isopeptidase T-3)): enables, ISO
- Usp19 (ubiquitin specific peptidase 19): enables, IDA (has input Marchf6) PMID:25088257
- Usp26 (ubiquitin specific peptidase 26): enables, ISS; ISO
- Usp27x (ubiquitin specific peptidase 27, X chromosome): enables, IDA PMID:27013495
- Usp7 (ubiquitin specific peptidase 7): enables, ISS; ISO
- Usp9x (ubiquitin specific peptidase 9, X chromosome): enables, ISS; ISO

Genes annotated directly: enables, IEA; ISO (5):
- Usp36 (ubiquitin specific peptidase 36)
- Usp15 (ubiquitin specific peptidase 15)
- Usp8 (ubiquitin specific peptidase 8)
- Otud7b (OTU domain containing 7B)
- Yod1 (YOD1 deubiquitinase)

Identifier: GO:1990380
Synonyms: K48-specific deubiquitinase activity; K48-specific deubiquitinating activity; Lys48-specific deubiquitinase activity
Parent terms: is a deubiquitinase activity
